# negative regulation of chondrocyte differentiation

Organism: Sus scrofa
Source: Gene Ontology annotations
Aspect: biological process
Evidence codes: IEA electronic annotation; ISS sequence or structural similarity

Any process that stops, prevents, or reduces the frequency, rate or extent of chondrocyte differentiation.

Genes annotated directly (1):
- SOX9 (SRY-box transcription factor 9): involved in, ISS

Genes annotated directly: involved in, IEA (11):
ADAMTS12 ADAMTS7 GREM1 CHADL GDF5 SNAI2 TGFBR1 CCN4 NKX3-2 PTPN11 EFEMP1

Further genes annotated to more specific terms (2):
RFLNA, RFLNB

Identifier: GO:0032331
Synonyms: down regulation of chondrocyte differentiation; down-regulation of chondrocyte differentiation; downregulation of chondrocyte differentiation
Parent terms: is a regulation of chondrocyte differentiation; is a negative regulation of cell differentiation; is a negative regulation of cartilage development
Regulates: negatively regulates chondrocyte differentiation
Child terms with annotated genes: negative regulation of chondrocyte development (2)
